# iPS-18 Cells

Organism: Homo sapiens
Source: Harmonizome dataset Roadmap Epigenomics Cell and Tissue DNA Methylation Profiles
Set type: cell type or tissue
Association: gene-cell type or tissue associations by differential methylation of gene across cell types and tissues
Measurement: DNA methylation by bisulfite sequencing, MeDIP-seq, or MRE-seq

High dna methylation (1177):
MARK1, RPS28, SETD4, MOCS1, LSP1, SPRED2, KRTAP10-2, CTIF, KRT16, OCM, MPZ, ST3GAL4, MAPK8IP2, STAG3L1, SLC46A1, NANOGNB, DDO, CD300A, BBS4, GBE1, MEGF11, LOC646743, NHERF2, DHX57, SHC2,
WDR38, PRKAG3, ZDHHC8BP, TMEM266, LETM1, SEC14L4, SMG1P1, BDKRB2, TNFRSF25, SNRNP40, TPSB2, RNF31, COL6A5, PROZ, SNHG16, FAM99A, SH3BP2, GUCY2C, TNFRSF13B, GIPC3, LINC00654, BRSK2, TMEM259, PGLYRP1, ATP2B2,
CMKLR1, DCC, CLMB, PPP2R5E, SOX2-OT, SLC39A4, PTPRH, TINCR, MYH7, EXOC3L4, NAALADL2, ARHGAP8, CHST8, SIGLEC16, PAH, TH, CBR1, THRAP3, TMPRSS6, NEO1, PCDHB9, LOC401010, SLC35E4, FAM74A3, SIT1,
WDTC1, ARID3A, ADPRHL1, SLC17A8, TAOK1, FBXO47, JPH3, INF2, NDUFA2, KCNB2, AHCYL2, LRRC23, KCNA5, DGCR6, DUX4L3, MPO, CIMIP2C, UPK3B, TMEM185A, EFCC1, SNTB1, RFX3, LRRC32, FCN1, EFHD2,
KLC3, ADIRF, VPS13D, THRA, HSPBP1, KRTAP10-1, KIAA1210, NLRP7, CLASRP, L3MBTL1, CA7, INTS9, KCNS1, SEMA6B, SIGLEC7, ALPG, SIGIRR, E2F3, CTSO, GALP, IQSEC2, TRAC, MARK2, COP1, CPNE6,
CNIH3, TMEM132E, LOC389906, LYRM2, CIBAR2, PHRF1, ESRRB, CHPF2, SHISA4, STAT1, EMILIN1, ARMC9, LOC100130238, UBA7, DMRTC1, ANKRD6, MISP, WNT7B, BAHD1, PSORS1C2, ODAD3, FAM168B, LINC00421, ACTN4, TUBA8,
CPSF1, AMPD2, ERCC6L2, TSPEAR, PUF60, PRDM10, HSPB2-C11orf52, LOC100289656, FAM9C, SIAH1, DOK7, VAPB, HSPB2, GTPBP2, MIR548AE2, ZNF32-AS3, KHDC1, ZC3H12A, CYP2S1, KCTD16, UBXN6, ADCY8, EME2, PIP4K2A, UQCR11,
WDR46, JUP, SNAPC2, SLC25A11, CDC42EP4, TTYH2, TRPM5, IZUMO2, EPHB2, H1-0, CHIC1, SNX4, DPF3, DNAJB12, CTRB2, PPP1R15A, TAF1, MON2, C16orf82, VEGFB, CTAGE11P, KIRREL3, EXOC4, LRCOL1, MAGED4,
MIR663B, TBPL2, NDUFAF6, AQP12B, PCED1A, PTPN21, LINC00924, PANK2, GAS2L1, GDF15, SEPTIN9, MELK, MYOF, SBF2, KASH5, PTPN11, CDH6, POM121C, GLB1L, TRABD2B, AXL, UNC13D, RBAKDN, SHISA7, SDHAF4,
PLEKHN1, COL4A2-AS1, KRT40, C8G, KRT83, IL21R-AS1, NEB, CLCN6, GRIK4, KIF17, ATP11B, CXCL14, ACP1, TPRX1, CDX4, F2R, C1orf146, DKK3, ZNF681, HHATL, SAFB, KDM4B, TMEM278, MTCH1, LZTS2,
ZNF354A, PLA2G4F, SLC5A5, GRIN2D, BTBD19, LRSAM1, PIWIL2, TMPRSS12, ALPP, CBFA2T3, KLF11, EPM2A, ECEL1P2, FAAH2, OPLAH, MAJIN, PRR5-ARHGAP8, LOC100128398, CACNB1, SLC1A2, CCSER1, GSN, SPON2, ZMYND11, LOC285847,
TALDO1, GPR25, GOLM1, MPND, HSPA7, LHFPL2, ADGRB2, MCF2L-AS1, PRIMA1, SENP7, SLC5A1, BRI3, SEMA3F, VMO1, SRPK3, OTUD7B, NAP1L3, PTGIR, DNTTIP1, DIPK1A, TRPM7, PTDSS2, POMC, PNPLA5, KRT8,
ARHGAP15, POTEF, ADAM32, GTF2A1L, TRPM2, COL18A1, ARFGEF2, TINAGL1, ZNF469, BOD1L1, CELF3, DNAJB13, BNIP3, ADCK1, AKAP12, DKFZp451B082, TMA7, C1QTNF8, LOC100132167, SLC16A8, TMEM132B, CHRFAM7A, YBX2, KCNQ2, COL14A1,
ESPN, NIPA1, IRX6, AK7, MLH3, GXYLT2, NDE1, KLK12, PCDHB4, PCNX3, ARPP21, PEAK3, HERC2P3, LAIR1, ROS1, DHODH, MIR548F5, SEC16B, CGREF1, AGPAT2, PIGC, SLC15A2, CNMD, ELP2, TNFRSF1B,
LHFPL5, PHACTR3, S100P, CALML6, RNU6-66P, PRR12, ZRANB2-AS1, ABCD1, PRPF38A, LINC00482, PPM1H, PLEKHG5, NPSR1-AS1, NAMA, CD74, UNC119B, GP5, MDS2, PLSCR2, KANSL2, DLK1, PPEF2, RPS6KA4, RPS6KC1, FAM20B,
B3GNT6, DDAH2, GML, ACP7, BTBD16, LOC100630923, WNK4, DIPK1B, ASB10, LSS, RHOXF1, FAM182B, LMNB1, EGF, TRIM73, DTX2, TAF12, PLCH2, PLAC9, ITGA9, FGD4, MPPED1, NACAD, ADORA2A, EXOC6,
MSH3, BLOC1S5, CFAP47, METTL5, DPEP1, LINC00955, SLC6A13, CHD5, ADGRL1, SARDH, FHOD3, ACTA1, KRT1, KIAA1614, MED21, LIN9, SNAI1, SMG6, PLA2G2F, ATG9B, SLC6A5, IFNL3, TWF2, HPF1, ARSL,
MTSS2, EVPL, FXYD3, FAM3B, UNC93A, C3orf18, PPM1K, MIR596, TPSAB1, LINC00479, ZG16B, BTN2A1, DHPS, RPS10-NUDT3, TMEM44, NTNG2, SLC10A4, PHACTR4, JAKMIP3, ATN1, AATF, ALDH1L1, CASS4, PRMT1, LAT,
ZNF502, OAF, LINC00494, BCL9L, GPSM2, IFIT5, DLGAP1-AS3, NDUFB6, TZMP1, BOP1, NFKBID, AP2A2, EIF1B, DGKZ, CALB2, PTPN23, PALM, ECHS1, ITGAX, MPEG1, HTR3A, LVRN, SGK2, GFUS, GTF2H4,
JARID2, AREL1, ZNF592, YPEL3, DDX11-AS1, ZNF397, FAM13A, LOC283683, CREBZF, TSPOAP1-AS1, IRGM, RDH8, TGM2, SPR, MPC1L, CIAO3, CIMAP1D, ENOPH1, CYP46A1, ZNF302, PLK5, RNF44, CCDC6, HBE1, FAM124B,
TRD, TRA, FBXW10B, LOC285889, NAPSA, NHLH1, PALD1, ARRDC3, MANBAL, MIR600HG, STAB2, NAT14, KRTAP10-8, FUT5, ARMC2, CRYBB1, PSENEN, PRKRIP1, DKFZP434A062, NOMO1, CTCF, SMARCA1, FRG1BP, TRPV2, PCGF6,
FBXL18, SMIM13, PDCD2L, LOC100133315, ZBTB47, GRAP, SLC38A11, OXLD1, MEAK7, SLC4A3, WNT4, SF3A2, SNAI3-AS1, CCT6A2P, GPR61, CXCR3, BCYRN1, UCN3, ANKS1A, UCKL1-AS1, RFLNA, C16orf86, CRYZL1, MAGED4B, FBXO34,
LINGO2, STAM2, CD79B, LDLR, ARHGDIG, LILRA4, TPSD1, KCNS3, LOC100289673, DTNA, PDIA3, COQ8A, LRRC1, CNTN3, EPHB1, LOC389895, MPRIP, CCDC154, KIAA0825, PPIA, SRSF9, IPO9, ASF1B, DHRS7B, STK32B,
SELENOI, CDIPT, PSPC1, SHROOM4, FBXW9, GRAPL, SLC12A7, CEP170B, RHOF, LINC00200, SPATA19, BHLHA9, ARL6IP4, USP9X, SBNO2, ATP13A3-DT, ZNF815P, FRMD6-AS2, ANTKMT, TRIM25, KIAA1671, WDR89, CDHR1, TNFRSF18, MGAT5B,
SLC9A3, MYO7A, NOSIP, FLJ21408, EXD3, MEX3D, PSMD12, LRRN4CL, AQP12A, MYO3B, FCAMR, TGFBR3L, RABGEF1, SLC25A22, QPCT, NDP, CPEB3, CCDC9B, SUN2, NPPA-AS1, OOEP, CRY2, PPP1R13B-DT, AMIGO2, PARP11,
GALNT13, DENND5A, LOC100134868, TLDC2, PRR23C, ECHDC3, MYO15A, SORCS2, OCSTAMP, UBE3B, NSUN5, SIM1, IQGAP3, EPHX2, CDA, SOHLH1, SSX4B, SNX17, PAPLN, NUDT3, SDCBP2-AS1, C2CD4C, SPON1, ACVR1, SPINT2,
PCDH11X, LOC400794, COL17A1, NUP85, TBC1D22B, SOX8, LOC285819, SULT4A1, LOC100507373, SMIM1, ATAD3C, SLC34A2, FCER2, PLEK2, MIR4533, SERHL, DNAJB1, SPATA31C1, MAN1C1, HNF1A, CXXC5, SPECC1L, NUTM2F, GUCY2D, ZNF275,
RSU1P2, LOC100287834, GTF2IRD1, CLDN17, DGAT1, CTDSPL, IGSF21, EYS, MAP3K7, RRAD, COL20A1, LOC642852, STXBP1, LTB4R2, CIDEA, GMCL2, AMMECR1L, LOC286083, TSC22D4, FAM27B, LINGO4, PACSIN2, TMEM131L, S1PR4, TACSTD2,
PJA1, TTC38, PMS2P2, ARRDC3-AS1, UROC1, TCEANC2, PPP1R1C, TRIP11, SUB1, A3GALT2, ASXL2, PM20D2, RHBDF2, HS3ST6, LBP, CD320, SPATA6, PFN3, ADPRS, LSM12, KCNJ6, RAB25, LINC00163, CLEC4G, HPCA,
CILP2, BRF1, H19, KLF4, BAG4, CYBC1, GRAMD2A, TSPAN18, NEXN, UBXN7, RSPH14, PLD4, RASAL1, CPNE7, MUC6, CYGB, GDF7, PIANP, LOC727751, HTR7, KRT18P55, ZNF331, ADORA3, SEC61A2, AZU1,
LCP2, BICDL2, SPATA31C2, IRF5, SLC25A34, BOK, EXOC8, SOX2, FALEC, RC3H2, KRT81, TMOD1, PTX4, EDARADD, LILRA6, AFAP1L1, TNFRSF4, INPP5J, MIR4508, PPP1CA, ETV3L, TAPBP, MIRLET7BHG, CHSY1, MAPRE2,
ERMP1, GNAZ, PSPN, SLC16A10, CNEP1R1, LOC285692, PTPN7, HLA-B, C1QTNF12, FAT2, ZC3H11A, ATP2B4, HPDL, SEC63, TPTEP1, LOC100128239, AGPS, SUPT20HL2, CALML4, SELENOT, GLI4, CACUL1, SYNE4, RASSF6, MRPS31P5,
PPP1R3B, SREBF1, KLHDC10, ANKRD29, MRGPRG-AS1, LOC90784, NR5A1, SORT1, CYP27B1, GLP2R, PRDM11, RNF32, CSPG4, TMIGD2, ELP4, LINC00941, POLR2L, HPS6, BACE2, SPNS3, MAGEA9B, ZNF729, KDM6A, NBL1, BLTP1,
STRN4, MBOAT2, MTA1, AIFM3, ARRDC2, ZNF891, LCN15, EGFL7, GHRLOS, COL25A1, LINC00880, NDUFAF2, GOLGA6L9, ABHD2, TACC3, NEIL3, MEF2B, ALOX15B, NUDT1, RNF121, E2F2, RGS7, FSCN2, TMEM109, KLHL32,
MYH16, GDPD5, CACNA1H, TMEM108, SLC5A4, LRRC10, FKBP1A-SDCBP2, ADAMTS13, KRT72, AIPL1, LATS2, TXNL4A, GSS, MGAT4A, VILL, EDF1, WDR1, CDC123, LOC100129550, ZNF831, CDH22, MIR572, SESN2, EP400P1, POGK,
ZNF137P, TBC1D3, RNF10, ELFN2, TGOLN2, INS-IGF2, CES1P1, FDPS, GABRD, RTF1, LGALS8, CMAHP, TMEM71, LINC00511, SETD1A, C17orf100, COQ7, SLC43A2, MIDN, RETSAT, KDM2A, ALOX12P2, MIR1-1HG, ZNF619, DPY19L2,
CYB5R3, TCP11L1, PRSS53, THBD, WIPF1, TAF13, SNX5, FAM20C, LINC00841, SORD, DISP3, GALNT16, TMPO, DCBLD1, CCNJ, ZNF445, TMEM72, SDF2, RELT, RIMBP3C, TIE1, SCD5, FGFRL1, CHST5, CCDC181,
ZNRF1, NLGN1, LOC283914, UHRF2, BCL2L2, TPTE2, TMEM62, CHRNB1, GRK6, ATF7IP2, THEM4, SPINDOC, VASH2, SYCE1, CACNA1C, PRDM16, IRF2BP1, PPFIBP2, HEATR5B, HACD3, SSC5D, NLRP6, SCRT2, YIPF4, SLC29A3,
FAM215A, APLP1, TPST2, AGBL1, FAM135B, MYOM3, DHTKD1, LINC00870, SOD1, INGX, NDRG1, CDK10, MIR941-1, LOC100506100, AJM1, LAMTOR4, TMEM192, SALL2, PKN3, BAHCC1, ACSS2, NPAS3, LOC115110, ACOX1, COL6A6,
TNK2, PTBP1, ANXA6, EBPL, KLK15, MFSD2A, POGZ, MTDH, CCDC106, CNN1, FXYD6-FXYD2, SLC17A7, TAPBPL, PRRC2B, LOC400940, KREMEN1, XRCC1, HEXB, PTPRF, CLPTM1, ZNF700, LOC100289650, SYT7, LOC150935, TDRD9,
TNFAIP2, ADSS1, SYNC, CHTF18, MBD2, TBC1D9, UTS2, ZNF630, NCBP3, RNF122, PPL, FAM180B, HERPUD2, RASGEF1C, PRSS33, TCEANC, CDKL5, CDCA4, ZNF44, DEPTOR, STMP1, NOX1, KRT86, CCDC88C, LDB3,
SAXO4, TPM2, TYW1B, MUC1, PPARGC1B, WWC1, FRAT2, SRXN1, HCN2, ZCCHC10, SHCBP1L, KCNJ4, WNT3A, PCMTD2, BICC1, SLC4A1, LOC100128885, ASAP2, ZMYM3, MOS, GEMIN6, FBXO7, R3HCC1, IFIT3, LINC02078,
LOC100287010, SRMS, LCN2, THAP3, MLLT10, MIR4500HG, KAT7, GALNT1, CHRNB2, PKP3, LHFPL4, IKZF4, COX6A2, CPNE2, DOT1L, RPP14, CA5BP1, CHUK, CMTM2, CEL, TRPC6, MEI1, NOTCH4, ARHGAP26, BRD4,
FRMD4A, TCP11, ZBTB7B, LOC388553, SAP25, DIAPH3, MIR4466, HYCC2, MST1L, DNAJB8, CES1, RIMS4, TPPP, LOC728554, APLNR, GNRHR2, CIITA, SPNS2, EXTL1, VRK3, GZF1, PRUNE1, DLGAP4, LOC400548, LENG1,
LINC00839, CABP2, RGS12, ASRGL1, RPA1, HAL, CASTOR2, ADORA2B, ANKRD30BP2, MIR4635, CACNB2, LRRC30, AGO2, MAPK8IP3, SLC38A9, ATP1A2, VWA3A, CHERP, PRSS27, SYNJ2BP-COX16, FCHSD2, ESRRA, DARS2, PEX14, DMWD,
RGPD6, ZNF354C, SWSAP1, EIF4G1, RAMP2, FAM153B, LINC00469, UBA52, MIR1180, ZNF728, RGPD5, CHD7, CDH23, EEF1AKMT2, F10, ITGB3BP, APBB3, PXMP4, GNG7, CLIC6, ZPBP, SDS, LINC00636, LDB2, DCAF4,
NUP210L, CLEC18A, CREB3L2, ANGPTL8, ZFPM1, GSG1L, MESP2, TACC2, SDR42E1, ANKRD26P3, SLC35H1, MEFV, FKRP, ENTPD2, RNF216, MAPT-AS1, ADAMTSL4, SSX2B, NFE2L2, SLC25A20, NTSR1, SSX2, TMEM38A, CLIC3, AKNAD1,
KBTBD12, LOC441666

Low dna methylation (1070):
NCOA4, MXRA5, PHLDA1, NNMT, GCC1, PROCA1, PNMA2, ATP13A3, PLAAT5, SIN3A, TSPAN2, ACTL6A, ARHGAP27P1, MMP14, NFASC, ANGPTL2, JAM2, FLJ16779, PIGS, NYNRIN, DAAM2, PROS1, ABO, PSEN1, BRPF1,
ZBED5-AS1, MAP2K6, CLMP, STPG4, ZNF407, GCKR, XCR1, DDX19B, LOC729911, LOC100130476, DDX52, NAGK, GPR78, MIER3, VENTXP7, RNF41, CAP2, HBZ, SMAD9, GNAI2, BEST1, SLC37A4, LOC401242, KIF18B, VGLL2,
DRG1, TMEM201, DUOX2, RXFP4, DIDO1, ZNF730, SCLY, ARF3, MAP6D1, MMP28, RILPL2, SESN1, GARRE1, MB, SPI1, VSIG8, LINC03041, INPP5F, NMUR1, MYCNOS, SLC26A11, RABL6, CBX3, TLL1, NTN3,
LOC642366, SVEP1, BPNT1, MC1R, CEP72, PLPP6, UBE2B, ANKRD16, RFC2, KAT6A, RRAGD, ST8SIA3, TMEM123, TSTD2, RAPGEF4-AS1, SNCA, P2RX5-TAX1BP3, ZNF564, IDH2, EXOSC7, ZDHHC3, AMER3, FBXL16, BLVRA, CPVL,
TASOR2, ZNF205-AS1, NLGN2, TXNDC11, PBX3, NSMAF, YWHAQ, MEF2D, PLEKHJ1, ZNF256, DNM1, ALDH2, FRMPD4, SLC29A4, INPP4A, SNTA1, HRH1, MGC20647, EXOC7, GORASP2, EIF4A3, TOGARAM1, LOC100506082, RAB4B-EGLN2, CFB,
MTMR14, RNF216P1, UGCG, CYP2A6, GARIN1A, TMEM215, CSMD2, TP53I3, KLK14, KDM2B, ECM1, ANHX, SH3YL1, TAOK2, TRIM26, SIX4, AGBL5, DEPDC5, LINC00242, ZFP14, XRCC6P5, ZNF205, TLCD3B, SPATA6L, RPL10A,
PAQR4, BHLHE41, ADAD2, DYNLT1, MYT1, OXR1, PLA2G3, GATM, TMEM102, CCDC157, CSPG5, ZNF358, GRK7, CLK3, ARF6, OIP5-AS1, NES, RUFY3, OSBPL6, CTNND2, NUTM1, CRHBP, QRICH1, ARIH1, ZNRF2,
RAD51L3-RFFL, MAGI3, PCOLCE, ZFHX4, PCYOX1L, FEV, KTN1-AS1, PACRG-AS1, FZD8, PLEKHA8, MIF, GFOD2, PEMT, TRAPPC9, LINC00111, CAMK2N2, BYSL, TRIM11, NPAS1, MIR31HG, RFFL, MRPL16, CABP4, BPNT2, PNO1,
LOC100507651, DIPK2A, LINC01551, NEK4, ADAM18, BACH2, TRHDE-AS1, TEX10, FAM149A, SLC22A17, GATAD1, ZFYVE26, ZNF846, PNPLA6, KIF25, ARHGEF1, ACSL3, MFSD1, CHRM2, DDX25, DTYMK, DDX50, ERN2, MRPL48, PIEZO2,
IER2, ANAPC16, CDH19, TLX1, PROM1, ATXN7, C9orf40, CDKN2A, CCNA1, SLC2A11, SLC31A2, MALL, ANTXR1, MX2, ZBTB11, SYTL3, FOXD1, PANK4, SLCO4C1, HERC5, NUFIP1, ITGB4, IL2RB, SCGB2A1, CTNNAL1,
GDF10, RXFP1, FCHSD1, CASTOR1, LRCH4, AGAP2, ETV7, FADS6, CRB3, SMAGP, TMPRSS2, MYLK4, SMAD5-AS1, P2RX5, ARID5B, CCBE1, DNAJB5, LOXL1-AS1, SUPV3L1, LOC285074, CFLAR, FOXQ1, ALG2, SP5, FARP2,
SPMIP4, TSC22D1-AS1, MIEN1, PACSIN1, NDFIP2-AS1, TLR5, DIPK2B, SKOR2, GJD2, SLC26A2, NRBP2, XYLB, ZNF334, GRIA2, REXO6P, PPP3R2, SST, RBM15B, KHDC3L, TASOR, MORC2, TMEM161B, CHKB, MADCAM1, PAPSS1,
NEFL, WIPF3, GSEC, FGD1, ZSCAN20, CHST14, LOC730101, RNF24, SLC22A2, CLDN1, CHRM1, HDAC1, TBX20, ZNF546, FGF22, TMX3, RIN3, CCDC92, PPP2CB, VAV3, ANKRD34C, FANCG, ZNF444, CNNM2, YBX3P1,
LINC00598, PCOLCE2, MOCS3, DAZL, PSMD3, ATP10B, LYPD2, TRMU, SRPK1, NXPH1, TMEM8B, CLTCL1, FAM174A, GNB5, ATP6V0E2-AS1, ABCB8, HUWE1, LOC100288123, MTMR9LP, RNF135, YBX3, AKAIN1, WHRN, YES1, PIK3C2B,
EAF2, PRXL2C, THNSL2, SATB2, PITPNA, PLPPR3, NPAS4, CHCHD6, FAM86C1P, FIG4, LRFN2, ANKRD26P1, PPP6R1, SHISA9, ARF1, NDRG3, PCDHB1, INSYN2A, FBLN2, KMT2E, ZNF696, RASGRP1, SH3RF1, ULK2, SLC6A3,
TTC14, PATL1, ZNF503-AS2, SLC25A36, SNHG5, ZNF653, EN1, RELN, CNNM1, TTC19, SNURF, PROP1, CTAGE10P, ZNF90, HPGD, ELOA2, CES2, GCM2, INTS12, CPOX, GPR6, TRIM72, SOX5, LY6D, MEIS1,
ZBTB25, CNR1, TMEM64, VWA3B, CDS1, TNKS2, CDC42BPB, CPED1, TGFB1I1, TCHH, PCCB, FAM221A, ATG16L2, FOXD2, KLF1, LIN28B-AS1, GATA3-AS1, KCNK6, ATG7, ATOX1, SPMIP7, LOC100131496, QSER1, ABTB2, MIR3667HG,
CHMP1A, HOATZ, CCNL1, SNED1, KCNE1, ACAT2, ASPH, FECH, B3GALT5, ST8SIA4, IFNAR2, RMP64, HSF2, PDCL, ALDH8A1, LMNB2, LINC00665, KIF2A, TCERG1L, CERS5, MAST1, BCLAF3, ONECUT1, ZNF668, WEE1,
GP6, PLEKHH1, KCNAB1, PYCR3, SNAPIN, PRR7, TMEM277P, SYCP2L, PROC, DDX51, ANKRD37, DOHH, HOXA1, NFIL3, LOC100272217, CACTIN-AS1, GXYLT1, PES1, JPH4, AJUBA, NDUFAB1, SYNCRIP, TNIK, DOP1A, NECAB3,
NOC2L, PCNX2, P2RX6, NALCN-AS1, WDR17, SPHKAP, SON, GAL, QTRT1, LMCD1-AS1, ZBP1, REXO1, HSPA4, PPP1R9B, LIN28A, IL16, TMCO6, RPL18, KCNH5, EFCAB13, ARCN1, ACADSB, RNF222, BUD13, FNBP4,
TBC1D17, TM7SF2, TM9SF3, DRAM1, DTX3, DHX30, ITPKA, RUBCN, SNHG4, SLC43A3, MAPKAP1, NOL12, TGM7, ZNF629, TAL1, BNC1, NRCAM, ANKLE1, PPM1L, LOC283194, ISM2, KANSL1-AS1, SLC6A12, CEACAM1, KMT5A,
TEX11, RBAK-RBAKDN, LMO3, TNIP1, TRIM67, LRRIQ4, CLIP1, ARHGAP18, NFE2, EPCAM, OSR2, TRAF2, PHOX2B, GALR2, DOC2B, PAK5, HAND2, ZFX-AS1, PRM2, TAF6, TCEAL5, SLC25A26, C20orf96, TEX14, NUBP2,
ROCK1, PAX3, HAS2, IGFN1, HIF1AN, ENO1-AS1, CREB3L1, SLC4A4, LINC02167, HAS2-AS1, DICER1, AKAP5, CPZ, FAM32A, TMEM178A, TACC1, DMRTA1, PRODH2, CSRP2, AP1B1, DEDD2, MYO1D, GRIP2, PTN, HBM,
ADI1, C20orf204, IKBKE, H1-6, CBLC, DHRS2, FAM43B, C20orf144, VDAC1, NBPF9, ADGB, MIR4648, SCN3B, VANGL1, MATR3, TCF12, PGPEP1, LOC100287944, TRIM17, PLAAT1, DRGX, PTMS, LINC00693, CLDN7, FBXW7,
ZSWIM8, LPAL2, MAIP1, SLC47A1, ACAD8, TNFRSF21, AIMP2, COPS7B, CRABP1, PLCB1, FBH1, CTSW, PKD2, LY6E, FBXL13, ZBTB6, PDE12, TAF10, CD5, TUBB6, DDX1, SLBP, PTGS1, SLC2A7, WDR6,
AGAP5, BMS1P4, VPS41, STEAP2, P3H4, TTC12, PPP1R14B, MIR4695, LRRTM4, SHCBP1, KIAA1549, ADD2, RGS3, ZHX1, TBL3, IKBIP, SLC4A9, MSL3, CDRT15P3, DCK, ABCA1, RALGPS2, PARD3B, GALM, EPHB3,
RAB18, TSGA10IP, P4HA2, RFX2, LINC00051, NSFL1C, RUSC1, P4HTM, NR2F2, NBEA, RAD54L2, CRH, NAPEPLD, ARHGEF19, BSX, PIF1, DAB2IP, DDX56, GYPC, MPC1, MIR3621, STX7, SEZ6L, RAB4B, TPI1,
SUMO3, ANKRD30B, CCNL2, ALPI, MYH6, PXDN, ZNF23, KCNK1, PTCHD1, RTRAF, ZNF84, CYB5D2, FBXO21, SIX3, CCNO, TSLP, SLC16A11, GDPD1, RSPO2, LAMC3, CLSTN1, SACM1L, PCDH11Y, BUD23, DIRAS2,
NOL7, ANKH, ANKS1B, PDLIM1, ACAD9, AQP11, SLC25A4, LOC100132215, GALR1, PRR19, PARD3, ZNF703, RTL6, TMED1, LRRC27, NEUROG3, ANKMY2, DCUN1D2, PPFIBP1, BAIAP2L2, MFSD12, PYGO2, ZNF747, LYSMD3, TMEM245,
ACVR2B-AS1, CAPN1, OLA1, PEX11G, MCOLN3, GAL3ST4, TMEM14B, TSHZ1, GPR142, LOC100132891, FKBP8, SNRPA1, SLC18A2, ZGPAT, BTG3, NAA11, MGMT, LINC00359, PRICKLE2, RALGPS1, PELI1, MTUS2, GSK3A, OXER1, INHBA,
INHBA-AS1, JUNB, RIPK3, POLD1, OR1M1, HSCB, MAST2, UBE2Q1, PIM3, GPR3, SEPTIN8, MAP10, PRSS23, IFI27L1, ZDBF2, TMEM218, KDM6B, RAB32, BACH1, TOP3B, ADAM10, PLEKHD1, BBC3, AGO3, HLA-DMA,
SLC5A7, PGP, LOC100335030, MICU2, UBAP1, PBX1, C2, DMRTC2, DOCK5, MIR3176, ORAI3, TIAL1, RAPGEF3, BRD9, FLG, ZNF367, H3-3A, TMEM74B, CRSP8P, VPS39, RALGAPA2, COL9A2, TNNI1, PLSCR4, ARPC1A,
RUVBL2, PPIG, DTX2P1-UPK3BP1-PMS2P11, SLC44A2, MTMR10, SALL4, GABARAPL1, FAM47C, CDON, AFMID, UCKL1, HS2ST1, MGAT4B, HMX3, PTGR3, ARRB1, DMXL2, RPL39L, BCAT1, ENPP7, DHRS7C, RRBP1, MEPCE, CAHM, SNRPC,
PGPEP1L, VANGL2, MIRLET7I, NIPAL3, DCAF15, ZNF575, LNX1, MFSD6, TPTE, DNAL1, ZNF766, PAX6, ADAMTSL1, IGFBP3, ZNF532, PP12613, UNC45A, GUSBP4, CRTAC1, MIR138-2, PDE3B, HJURP, CCDC7, LINC00160, PNKP,
LPCAT1, EXPH5, TUBGCP2, ARFGEF1, DDX49, SNAP25, FBN2, QPCTL, MAVS, TNFSF11, VAT1, RPP25, EIF3H, IFT172, ZNF71, SP110, MIR3665, PIK3CA, MXD1, CERKL, PROKR2, PGRMC2, ZNF598, CCNE2, NMU,
ZNF142, PLK1, BAZ2A, GRIK5, TRAF4, ZCCHC7, TEX56P, TFAP2C, PRKG1, IRX3, PAFAH1B2, ZNF876P, ATP8B5P, RALA, DCTPP1, PXDNL, FGF7P3, SEC23A, VPS51, RASEF, PNPLA1, LRRN1, ACYP2, CAMKK2, TNPO1,
ASTN1, SLC39A10, BAG1, NLRP1, ROR1, INSM2, NOBOX, LIMK1, MAT2A, TCFL5, CTXN1, VPS26A, STXBP4, DCT, DUSP1, MAP7D2, EYA3, INS, LONRF1, LOC285484, SLITRK5, CLPP, LOC100128568, LOC283692, USP36,
MED22, CHD6, ZNF324, ARHGAP39, SACK1C, KCNQ1OT1, FBXO44, CCR3, PUS1, NPTX1, FSTL4, ART5, MIGA2, FRZB, DOLPP1, MYB, TUBGCP3, DHRS3, TAF1C, C10orf95, OTP, ORC5, RUNX2, ERLIN1, NXNL1,
EEF1AKMT3, MAGI1, KSR2, AP3B1, SEPHS1, NCOA6, ZSWIM4, HAND1, COL6A3, TOMM40L, PITX2, LMTK2, MOB3C, DDX46, HVCN1, ART1, LPAR5, CCR6, LBX1, ERGIC1, GPX7, CXCR2, ESYT3, CAV1, AGAP11,
CHIC2, NAA25, LINC00574, UVSSA, UBE2V2, REEP1, MKNK1, FBXO27, PKNOX1, SIX6, ISL1, RPS21, ANKHD1, KLHL6, RNF215, MRTFB, DYNLL2, KAT14, DCAF12L2, LHX9, PPP1R14C, TRIM56, ZNF776, RCL1, RIPOR3,
ATP10A, LOC100130992, EXOC6B, MDN1, ZNF605, CNOT12, H3C6, NSMF, EPC2, FN1, DNAH3, CAPN2, AP3B2, FZD7, BCKDHB, CHD8, CBLN3, USF3, TCF21, PTPRK, CPXM2, NLRP8, NXPE3, LRATD1, SCAF8,
SAP30, PPP2R2D, TYW2, TBC1D22A, TTC28-AS1, GRAMD1C, HNRNPF, FKBP10, ESRP1, WNT2B, ZNF496, MATN1-AS1, RSBN1, ZNF860, SMURF1, PMEL, SNX19, APCDD1, CDK2, ARPC1B, LCT, TSFM, ZMYM5, GNAL, ZNF558,
DSC2, IL36B, IL36R, OMA1, TMEM129, POP4, SYNGAP1, FAM151B, SUSD4, IRF3, GRM4, LACTB, PANX3, BTBD7, TRERF1, THOC1, SLC8A1-AS1, ALOXE3, ZBTB39, CCDC127
